Organism: Homo sapiens
Source: Harmonizome dataset GO Biological Process Annotations
Set type: biological process
Association: gene-biological process associations from curated gene annotations
Measurement: association by literature curation

Genes (11):
CAMSAP3, CSF1R, KIFC3, MPZ, MTSS1, MYADM, NLGN2, PARD6A, PKP2, PLEKHA7, SHROOM2

Gene list: cell junction maintenance
The organization process that preserves a cell junction in a stable functional or structural state. A cell junction is a specialized region of connection between two cells or between a cell and the extracellular matrix. (Gene Ontology, GO_0034331)
Link: http://amigo.geneontology.org/amigo/term/GO:0034331
